# inflammatory response to antigenic stimulus

Organism: Mus musculus
Source: miEAA, miRPathDB GO Biological process mature

microRNAs (6):
mmu-miR-1960, mmu-miR-148b-3p, mmu-miR-509-5p, mmu-miR-152-3p, mmu-miR-148a-3p, mmu-miR-378a-3p
